Organism: Homo sapiens
Source: MSigDB 2026.2.Hs, GO biological process

Members (173):
PPP1R16B, CCL11, FLT4, EXTL3, OSR2, PAX2, PKHD1, FGFR2, TGM1, SRSF6, TGFB1, MIR21, NUS1, PDGFB, VEGFA, BTK, MAP2K5, GRN, YAP1, FGFR1, MIR126, FGF10, OSR1, SCN5A, STAT5A,
GPBAR1, MIR10B, AGTR1, AKT3, TBX1, SOX11, F3, ACVRL1, PIK3CD, CCR3, HPN, MIR10A, REG3G, BMP5, SCAND3, TNFAIP3, STXBP4, MIR130A, GHRL, PLXNB3, MIRLET7B, TGFBR1, ARNT, TEK, APLNR,
LAMB1, LACRT, MIR29A, NR4A3, WNT7A, EGR3, IHH, HAS2, HMGB2, EGF, PTN, CDH3, CFLAR, SCG2, ZNF304, FOXE3, BAD, PROX1, HTR2B, NODAL, ITGB3, NEAT1, PDPK1, CYBA, AKT1,
VASH2, PDCL3, ODAM, MIR146A, ECM1, ZNF580, MIR23A, CDH13, APELA, TGFA, IL10, NME2, HIF1A, NRP2, ADAM17, CARTPT, CXCL12, ERBB3, MIR487B, XBP1, SIRT6, JAML, MYDGF, GDF2, EPGN,
C5AR1, THBS4, NOTCH2, SAAL1, CCL26, LAMC1, ITGA4, ERBB4, FGFBP1, NME1, GATA2, IGF1, MIR132, KDR, MIR101-1, HMGB1, LRG1, SEMA5A, APLN, RREB1, EGFR, RTN4, FZD7, BMP4, VEGFC,
EMC10, PRKCA, MMP12, PDCD6, MDK, REG3A, CCL24, TACR1, MIR27A, MYC, CLDN1, RICTOR, AREG, ANG, TCF7L2, ZNF703, TNF, AGGF1, CDC42, HRAS, RPTOR, MIR495, NRAS, FGF2, ERBB2,
PRKD2, SOX9, FGF7, MIR135B, MIR503, PRKD1, JCAD, PLCG1, VEGFB, MIR499A, WNT5A, TNFSF12, SIRT1, NR4A1, NOD2, EGFL7, SP1, HMOX1, NRP1, BMP6, MIR27B, PTPRN, GHSR

Set: GOBP_POSITIVE_REGULATION_OF_EPITHELIAL_CELL_PROLIFERATION
positive regulation of epithelial cell proliferation
Exact source: GO:0050679
